Organism: Danio rerio
Source: Gene Ontology annotations
Aspect: biological process
Evidence codes: IBA biological aspect of ancestor

Genes annotated directly (2):
- bace2 (beta-secretase 2): involved in, IBA
- ide (insulin degrading enzyme): involved in, IBA

Further genes annotated to more specific terms (5):
aph1b, lrp1ab, psen1, psen2, psenen

GO term: amyloid-beta metabolic process
The chemical reactions and pathways involving amyloid-beta, a glycoprotein associated with Alzheimer's disease, and its precursor, amyloid precursor protein (APP).
Identifier: GO:0050435
Synonyms: amyloid-beta metabolism; beta-amyloid metabolic process; beta-amyloid metabolism
Parent terms: is a metabolic process
Child terms with annotated genes: amyloid-beta formation (4); amyloid-beta clearance by cellular catabolic process (1)
